Organism: Rattus norvegicus
Source: Gene Ontology annotations
Aspect: biological process
Evidence codes: IEA electronic annotation; IMP mutant phenotype; ISO sequence orthology; ISS sequence or structural similarity

Genes annotated directly (8):
- Arl2 (ARF like GTPase 2): involved in, ISS; ISO
- Arl2bp (ARF like GTPase 2 binding protein): involved in, ISS; ISO
- Grk2 (G protein-coupled receptor kinase 2): involved in, IMP PMID:28759639
- Morc3 (MORC family CW-type zinc finger 3): acts upstream of or within, ISO
- Nr5a1 (nuclear receptor subfamily 5, group A, member 1): acts upstream of or within, ISO
- Pml (PML nuclear body scaffold): acts upstream of or within, ISO
- Taf8 (TATA-box binding protein associated factor 8): involved in, IEA; ISO
- Topors (TOP1 binding arginine/serine rich protein, E3 ubiquitin ligase): involved in, IEA; ISO

Genes annotated directly: involved in, ISO (6):
Bbs4, Hnrnpu, Pgr, Skp1, Supt7l, Taf3

Further genes annotated to more specific terms (11):
Bard1, Cdk5, Fam76b, Hdac3, Park7, Rangap1, Sp100, Sun1, Sun2, Syne1, Txn1

GO term: maintenance of protein location in nucleus
Any process in which a protein is maintained in the nucleus and prevented from moving elsewhere. These include sequestration within the nucleus, protein stabilization to prevent transport elsewhere and the active retrieval of proteins that escape the nucleus.
Identifier: GO:0051457
Synonyms: maintenance of nuclear protein localization; maintenance of protein location in cell nucleus
Parent terms: is a maintenance of protein localization in organelle; part of protein localization to nucleus
Child terms with annotated genes: negative regulation of protein export from nucleus (8); nuclear matrix anchoring at nuclear membrane (3)
